# UBA7

Organism: Homo sapiens
Source: Harmonizome dataset Pathway Commons Protein-Protein Interactions
Set type: interacting protein
Association: protein-protein associations from low-throughput or high-throughput protein-protein interaction data
Measurement: association by data aggregation

ubiquitin-like modifier activating enzyme 7. The modification of proteins with ubiquitin is an important cellular mechanism for targeting abnormal or short-lived proteins for degradation. Ubiquitination involves at least three classes of enzymes: ubiquitin-activating enzymes, or E1s, ubiquitin-conjugating enzymes, or E2s, and ubiquitin-protein ligases, or E3s. This gene encodes a member of the E1 ubiquitin-activating enzyme family. The encoded enzyme is a retinoid target that triggers promyelocytic leukemia (PML)/retinoic acid receptor alpha (RARalpha) degradation and apoptosis in acute promyelocytic leukemia, where it is involved in the conjugation of the ubiquitin-like interferon-stimulated gene 15 protein. [provided by RefSeq, Jul 2008] (NCBI Entrez Gene Database, 7318)

Genes (362):
AARS1, ABCB1, ABCD1, ACLY, ACOT8, ACTG1, ACTG2, ACTN1, ACTN2, ACTN3, ACTN4, ADK, AFG3L2, AGPAT5, AHCY, AIMP1, ALAD, ALDH18A1, ALDH1L2, ALDH2, AP1B1, AP2B1, AP3B1, APEH, ARHGAP4,
ARHGEF2, ARHGEF7, ATAD1, ATAD3A, ATAD3C, ATG7, ATL3, ATP1A1, ATP1A2, ATP1A3, ATP1A4, ATP2A1, ATP2A2, ATP2A3, ATP2B1, ATP2B2, ATP2B3, ATP2B4, ATP4A, ATP5F1B, ATP6V1A, ATP6V1B2, ATP6V1H, ATXN10, BABAM2,
BAG6, BUB3, BZW2, CAMK2D, CAND1, CANX, CAP1, CAPN2, CAPZA1, CARD9, CARS1, CAT, CCT2, CCT3, CCT5, CCT6A, CCT7, CCT8, CDC37, CHI3L1, CKAP4, CLGN, CLTC, CNOT10, CNOT11,
CNOT3, COLGALT1, COPA, COPB1, COPB2, COPE, COPG1, COPG2, CORO7, CPSF6, CPT1A, CSDE1, CSE1L, CSTF3, CTPS1, CTPS2, CUL4A, CUL4B, CYFIP1, CYFIP2, CYRIA, CYRIB, DARS1, DCTN2, DDB1,
DDOST, DHCR24, DHCR7, DHX15, DHX9, DLST, DNAJA1, DNAJA2, DNAJC9, DNM1, DNM1L, DNM2, DNM3, DOCK8, DPYSL2, DYNC1I2, DYNC1LI2, EEF1D, EEF1G, EEF2, EFTUD2, EIF3B, EIF3D, EIF3F, EIF3H,
EIF4A1, EIF4A2, EIF4G1, EIF4G3, ELMO2, ERGIC3, ERLIN1, ERLIN2, ESYT1, ESYT2, EXOC5, FAF2, FAR1, FAS, FASN, FBXO15, FDFT1, FKBP8, GALK1, GARS1, GART, GFPT1, GFPT2, GMPS, GNA12,
GNA13, GNAI2, GNAI3, GNAL, GNAO1, GNAS, GNAT3, GRK2, GRK3, HADHA, HADHB, HARS1, HAT1, HEATR3, HNRNPD, HNRNPH1, HNRNPM, HNRNPR, HSP90AA1, HSP90AA2P, HSP90AA4P, HSP90AB1, HSP90AB2P, HSP90AB4P, HSP90B1,
HSPA9, HSPD1, IARS1, IDH1, IDH2, IKBIP, IKBKB, IKBKG, ILKAP, IMMT, IMPDH2, IPO5, IPO7, IPO8, IPO9, ISG15, ITGB2, KARS1, KCTD12, KHSRP, KIF5A, KIF5B, KIF5C, KLC1, KPNB1,
KTN1, LANCL1, LARS1, LCP1, LMAN2, LPCAT1, LPCAT2, LRPPRC, LRRC8C, M6PR, MAPK1, MARS1, MCM2, MCM4, MCM6, MOGS, MSH2, MTA2, MYH9, MYO1E, MYO1F, NCAPG, NCKAP1L, NCSTN, NDUFS1,
NEK9, NIBAN1, NOMO1, NONO, NRDC, NSF, NUCLEOLIN, OGDH, OGDHL, OLA1, OPLAH, OTULINL, PABPC1, PABPC3, PABPC4, PAICS, PCBP1, PCBP2, PDCD6IP, PDHA1, PDHB, PDIA6, PFKL, PFKP, PHGDH,
PLAA, PLIN3, PLOD1, PLS1, PLS3, POLD1, PPA2, PPM1B, PPP1CA, PPP1CB, PPP1CC, PPP2CB, PPP2R2A, PPT1, PRKACA, PRKACB, PRKAG1, PRKCD, PRKDC, PRMT1, PRMT5, PRR4, PSMC3, PSMC4, PSMC5,
PSMC6, PSMD1, PSMD11, PSMD12, PSMD13, PSMD14, PSMD2, PSMD3, PSMD6, PSMD7, PTK2B, QARS, RARS1, RBBP4, RIGI, RNH1, RNPEP, RPLP0, RPS6KA1, RPS6KA2, RPS6KA3, RRM1, SART3, SCAMP3, SCCPDH,
SCFD2, SCYL1, SDHA, SEC23B, SEC63, SEM1, SERPINB8, SERPINH1, SF3A1, SFXN3, SH3BP1, SLC1A5, SLC25A12, SLC25A13, SLC25A24, SLC3A2, SLC7A5, SMARCB1, SQOR, SRPRA, STAT3, STXBP2, SUN2, SURF4, SYNCRIP,
TARS1, TECR, TIMM50, TMPO, TNPO1, TNPO2, TPP1, TRAP1, TRIM28, TRIP13, TUBAL3, TUBB1, TUBB3, TUBB4A, TUBB8, TUFM, UBA1, UBC, UBE2E2, UBE3C, UQCRC2, USP15, VARS1, VCP, VDAC2,
VPS35, WASHC5, WDR77, XPO1, XPO4, XPO7, XPOT, XRCC4, XRCC5, XRCC6, ZMPSTE24, ZWILCH

Link: http://www.ncbi.nlm.nih.gov/gene/7318
